D-423MG
Homo sapiens, Harmonizome dataset GDSC Cell Line Gene Expression Profiles

Set type: cell line
Association: gene-cell line associations by differential expression of gene across cell lines
Measurement: gene expression by microarray

High expression (108):
- TSFM (Ts translation elongation factor, mitochondrial)
- METTL1 (methyltransferase 1, tRNA methylguanosine)
- COL8A1 (collagen type VIII alpha 1 chain)
- CDK4 (cyclin dependent kinase 4)
- EEF1AKMT3 (EEF1A lysine methyltransferase 3)
- OS9 (OS9 endoplasmic reticulum lectin)
- CCN4 (cellular communication network factor 4)
- AGAP2 (ArfGAP with GTPase domain, ankyrin repeat and PH domain 2)
- TSPAN31 (tetraspanin 31)
- MAGI2 (membrane associated guanylate kinase, WW and PDZ domain containing 2)
- ROS1 (ROS proto-oncogene 1, receptor tyrosine kinase)
- DPT (dermatopontin)
- CH25H (cholesterol 25-hydroxylase)
- FKBP14 (FKBP prolyl isomerase 14)
- CXCL13 (C-X-C motif chemokine ligand 13)
- F2RL2 (coagulation factor II thrombin receptor like 2)
- PCDHB12 (protocadherin beta 12)
- HTR1F (5-hydroxytryptamine receptor 1F)
- ENPP1 (ectonucleotide pyrophosphatase/phosphodiesterase 1)
- P4HA2 (prolyl 4-hydroxylase subunit alpha 2)
- UBL5 (ubiquitin like 5)
- BSG (basigin (Ok blood group))
- BPNT2 (3'(2'), 5'-bisphosphate nucleotidase 2)
- P3H1 (prolyl 3-hydroxylase 1)
- CA9 (carbonic anhydrase 9)
- P4HA1 (prolyl 4-hydroxylase subunit alpha 1)
- CABP1 (calcium binding protein 1)
- EIF3I (eukaryotic translation initiation factor 3 subunit I)
- EDIL3 (EGF like and discoidin domains 3)
- HARS2 (histidyl-tRNA synthetase 2, mitochondrial)
- CYP27B1 (cytochrome P450 family 27 subfamily B member 1)
- DTX3 (deltex E3 ubiquitin ligase 3)
- DCN (decorin)
- MRPL17 (mitochondrial ribosomal protein L17)
- KDELR2 (KDEL endoplasmic reticulum protein retention receptor 2)
- SSR2 (signal sequence receptor subunit 2)
- PDAP1 (PDGFA associated protein 1)
- TMEM45A (transmembrane protein 45A)
- RCN3 (reticulocalbin 3)
- DDOST (dolichyl-diphosphooligosaccharide--protein glycosyltransferase non-catalytic subunit)
- EPYC (epiphycan)
- GLT8D2 (glycosyltransferase 8 domain containing 2)
- EMC1 (ER membrane protein complex subunit 1)
- RARS1 (arginyl-tRNA synthetase 1)
- GEMIN6 (gem nuclear organelle associated protein 6)
- SLC26A10P (solute carrier family 26 member 10, pseudogene)
- PCDHB13 (protocadherin beta 13)
- PDK1 (pyruvate dehydrogenase kinase 1)
- MAGEC2 (MAGE family member C2)
- SNRPD2 (small nuclear ribonucleoprotein D2 polypeptide)
- BNIP3 (BCL2 interacting protein 3)
- GREM1 (gremlin 1, DAN family BMP antagonist)
- ANGPT1 (angiopoietin 1)
- NAT2 (N-acetyltransferase 2)
- SLC35H1 (solute carrier family 35 member H1)
- SSX2 (SSX family member 2)
- PDK3 (pyruvate dehydrogenase kinase 3)
- SEC61G (SEC61 translocon subunit gamma)
- SPANXC (SPANX family member C)
- ANTXR1 (ANTXR cell adhesion molecule 1)
- PCDHB11 (protocadherin beta 11)
- HAB1
- EIF5A (eukaryotic translation initiation factor 5A)
- PTGFR (prostaglandin F receptor)
- AVIL (advillin)
- CDH9 (cadherin 9)
- PDIA4 (protein disulfide isomerase family A member 4)
- ZSCAN5A (zinc finger and SCAN domain containing 5A)
- COL6A3 (collagen type VI alpha 3 chain)
- COL1A1 (collagen type I alpha 1 chain)
- ADGRE1 (adhesion G protein-coupled receptor E1)
- PRDX4 (peroxiredoxin 4)
- LRRC15 (leucine rich repeat containing 15)
- B4GALNT1 (beta-1,4-N-acetyl-galactosaminyltransferase 1)
- PAM (peptidylglycine alpha-amidating monooxygenase)
- DERL2 (derlin 2)
- DRG2 (developmentally regulated GTP binding protein 2)
- PI15 (peptidase inhibitor 15)
- DIRAS3 (DIRAS family GTPase 3)
- NRAS (NRAS proto-oncogene, GTPase)
- PCDHB3 (protocadherin beta 3)
- TUBA3C (tubulin alpha 3c)
- LUM (lumican)
- COL3A1 (collagen type III alpha 1 chain)
- PCOLCE (procollagen C-endopeptidase enhancer)
- RPA3 (replication protein A3)
- MPDU1 (mannose-P-dolichol utilization defect 1)
- KCNK2 (potassium two pore domain channel subfamily K member 2)
- ZNF20 (zinc finger protein 20)
- PRAF2 (PRA1 domain family member 2)
- SLC16A3 (solute carrier family 16 member 3)
- YIPF5 (Yip1 domain family member 5)
- ZNF550 (zinc finger protein 550)
- LAMA2 (laminin subunit alpha 2)
- SPAG4 (sperm associated antigen 4)
- VEGFC (vascular endothelial growth factor C)
- HS3ST3A1 (heparan sulfate-glucosamine 3-sulfotransferase 3A1)
- HSP90B1 (heat shock protein 90 beta family member 1)
- HCCS (holocytochrome c synthase)
- TGFBR1 (transforming growth factor beta receptor 1)
- NDST1 (N-deacetylase and N-sulfotransferase 1)
- CFAP44 (cilia and flagella associated protein 44)
- SULF1 (sulfatase 1)
- MMP13 (matrix metallopeptidase 13)
- OLFML2B (olfactomedin like 2B)
- MANF (mesencephalic astrocyte derived neurotrophic factor)
- MAGEA8 (MAGE family member A8)
- VKORC1 (vitamin K epoxide reductase complex subunit 1)

Low expression (197):
ENO1, VAMP3, PCDH11Y, RERE, CD180, PARK7, CDH5, SLC17A4, MBNL3, EPS15P1, ARIH1, IRS4, DICER1, SLC5A2, CSF2RA, COX7A1, PDGFRL, SYT12, KCNH6, STEAP4, BIK, PTER, MSLN, NBEAL2, NCR1,
KIR2DS2, ELN, MYF6, ROM1, LYVE1, VHL, DDN, PSTPIP1, MMRN1, SP2, EPB41L4A, DIDO1, USF2, OBP2A, CLEC7A, RBMY2FP, CRYBB1, ADARB2, LTBP4, C6, ABCG5, GAL, ZNF106, HDAC11, THSD4,
FRMPD1, LPAR3, NR1I2, CYP2D6, TEC, RAD23A, ALPP, MAPK8IP3, HAGH, PRDM11, APOBEC3A, HOXA2, LYL1, UPB1, OR2F1, MOG, RGS6, CHIA, LRRK1, RBM38, ZNF282, PTPN7, DENND1C, MTNR1A, FRAT2,
SLIT3, SORBS1, AMPD1, HTR1B, NUP58, ABCD2, PMAIP1, CHAD, SNCB, ALDH3B2, VAX2, OR1A2, SPPL2B, AKR1C4, SIAH1, PDE6B, ABLIM2, TTTY1, WAS, PDE6H, GIGYF2, CNGA1, CD6, PBX2, GZMM,
GRM5, BPI, ETV4, EFCC1, FRK, KCNB2, ADM2, SLC7A2, MTHFD1, GPI, MRPL2, ZSCAN16, DEFB126, BCR, RIMBP2, GFRA1, APOF, TRAF1, ATP2B3, LY6D, KTN1, NELFA, LOC202181, LAMB4, HHCM,
GALT, CLDN1, SECISBP2, KLHL4, INPP5E, PCDH1, HSD3B1, PTPN6, MRPS18B, OR51E2, ICE2, PHOX2A, MARCHF1, FAM50B, TCIRG1, PBOV1, CALCRL, ZBTB7A, CELA2A, BTNL2, HLA-DRB6, LAG3, GALNT12, ZNF695, SH3BP2,
GRIN2D, ATP8A1, TMEM94, PRPF40A, IFNA6, UBAP2, PTPA, CACNA1S, NOTCH4, CDX2, XPA, NPDC1, BSPRY, SYNE2, PKLR, FGF21, ASPA, MYL7, JAK3, GALR1, CA1, ASGR2, PRSS3P2, ARPP19, ENPP3,
MYNN, DAB1, WNT7A, ZBTB3, CD5, DIAPH2-AS1, ANP32B, OR1F2P, GBX2, ADGRG1, KLF8, JUND, SPAST, COPG2IT1, ZFP2, NR4A1, ABCC6, GJB5, KLKB1, DDX28, SH3GLB2, SIRT6
